Organism: Homo sapiens
Source: miEAA, miRWalk GO mature

microRNAs (15):
hsa-let-7e-5p hsa-miR-101-3p hsa-miR-138-5p hsa-miR-155-5p hsa-miR-186-5p hsa-miR-19a-3p hsa-miR-21-5p hsa-miR-24-3p hsa-miR-26b-5p hsa-miR-296-3p hsa-miR-30c-5p hsa-miR-33a-5p hsa-miR-375-3p hsa-miR-484 hsa-miR-92a-3p

microRNA set: GO0001739 sex chromatin
